# positive regulation of intracellular estrogen receptor signaling pathway

Organism: Danio rerio
Source: Gene Ontology annotations
Aspect: biological process
Evidence codes: IBA biological aspect of ancestor

Any process that activates or increases the frequency, rate or extent of the activity of an intracellular estrogen receptor signaling pathway.

Genes annotated directly (1):
- pagr1 (PAXIP1 associated glutamate-rich protein 1): involved in, IBA

Identifier: GO:0033148
Parent terms: is a positive regulation of intracellular steroid hormone receptor signaling pathway; is a regulation of intracellular estrogen receptor signaling pathway
Regulates: positively regulates estrogen receptor signaling pathway
